# TEAD2 (TEA domain transcription factor 2)

Organism: Homo sapiens
Source: ChEA3 tissue library, colon
Content: genes co-expressed with the factor in samples of this tissue

Co-expressed genes (300):
TSPAN18, GPRC5B, PEAR1, CYB5R3, SELENON, ZNF521, SDC3, MYH10, ARHGAP23, SHC1, FBXL7, GALNT18, PLXND1, COL4A2, GNG11, A4GALT, ECSCR, AFAP1L1, TIE1, MYCT1, TCF7L1, CDH5, ERG, TUBB6, KDR,
LAMB2, PXDC1, VIM, NID1, ROBO4, CNTNAP1, ALPK3, THSD1, TM4SF18, GRB10, EFEMP1, PDE2A, RPS6KA2, PCDHGB7, DIPK2B, PODXL, HYAL2, TNFAIP1, PIEZO2, COL4A1, TGFBR2, FGD5, VAT1, RHOJ, FLT4,
NRP2, SLC30A3, GJA1, NUAK1, EHD2, CD99L2, PIP5K1C, MAP4, PDGFB, LRRC70, ABLIM3, ARMCX2, CCDC188, PECAM1, HSPG2, GLRB, TMEM109, BMP6, HOMER3, KLHL4, CASP12, MPDZ, SRPX, GIPC3, BOK,
DIPK1B, CNN3, PXDN, TBX1, FGFR1, WWTR1, CDK2AP2P2, PDPN, DOCK9, ENG, TMEM235, MID2, TRPV4, RPL13AP5, AC255361.1, ESM1, RTL8B, P4HA3, CNTNAP3P2, LDB2, ZNF618, CRIM1, EGFL7, MAPK11, GNA12,
TEK, IL6ST, RAB11FIP5, TDRD10, ELK3, CAVIN2, ARHGEF17, LRRC32, KCTD12, HCRTR1, THBS1, RUSC2, LAMA4, ADGRL4, MYLK2, NRN1, ITGB3, ECE1, NINL, CDK2AP1, SEC14L1, ZC3H7B, HOXD9, RP11-599J14.2, PLBD2,
ANGPT2, SLC12A4, ITGA5, PRCP, RASIP1, PTMS, CDH13, RIPOR1, NR2F1, NTN4, DCHS1, TMEM255B, BCL6B, PLSCR4, ABCA4, SPHK1, RELN, MEGF8, RTL8C, QRFPR, CTC-360G5.8, RAI14, NRG3, SLC39A13, EPAS1,
WASF3, DOCK6, TTYH3, PLS3, SHROOM4, PCDHGA11, SH3GL1, TIMP2, KIF3C, ADAMTS7, SMYD2, PALM, MTSS2, ELAPOR2, ANKRD1, MMRN1, MCAM, TAL1, CAV1, CALCRL, PCDH12, CLEC14A, CCN1, CH17-296N19.1, RP11-1012A1.7,
PCDHGC3, CYP2AC1P, PALM2AKAP2, HECW2, WASF1, RDX, ART4, FZD4, IGFBP4, MLLT1, ANXA5, ACTR1A, VWFP1, TIPE3, LDOC1, PCDHGA9, AC112198.1, GNAI2, RIMKLB, MARK4, ADGRF5, FJX1, TIMP3, MSN, ERF,
ALDH1A1, MRPL50P2, ZNF512B, NDRG4, SMCO3, USP13, SCRN1, ENTREP1, FTH1P15, AC073621.2, CSGALNACT1, NXN, PROX1, HTR1B, ARHGEF15, SHE, FOXC2, ASAP1, EPHB4, OR1L8, SCARA3, ITPRIP, VWF, RP11-435F17.3, SAMD14,
RASGRF2, EXOC3L1, TCF4, EDN1, TSPAN4, HERC2P2, MRGPRX4, SOX18, HHIP, PCDHGB2, FKBP1A, LAMP3, TNFSF18, HMGN2P15, SYDE1, SEMA3G, PARVB, BMX, VEGFB, ISY1-RAB43, LAMB1, KCNIP1, SEPTIN5, PEA15, MSANTD3,
U82695.9, DNAJB4, HNRNPUP1, SIRPA, AC004837.3, DLGAP4, ATN1, OPN1LW, PIEZO1, LEPR, ZNF532, TSPAN9, MAGED2, KANK3, RP11-101E5.7, PLCG1, TNS2, CD34, RP11-322E11.6, KLHDC8B, MSANTD3-TMEFF1, BICD1, FZD9, PCDHGA4, GRAPL,
PPM1F, JCAD, WIZ, WFS1, PTGER4P2, HOXD4, BCAT1, LAYN, MFAP2, RP11-382A20.3, CHST14, EDNRB, AC009336.19, BEX3, RP11-740N7.4, GRAP, F2R, PSG8, SRGAP2D, MAP4K4, S1PR1, CYP26C1, ARHGAP31, GATA2, PDIA5
